Organism: Gallus gallus
Source: Gene Ontology annotations
Aspect: molecular function
Evidence codes: IEA electronic annotation

Genes annotated directly (1):
- CFTR (cystic fibrosis transmembrane conductance regulator): enables, IEA

GO term: Sec61 translocon complex binding
Binding to a Sec61 translocon complex.
Identifier: GO:0106138
Parent terms: is a protein-containing complex binding
